Organism: Candidozyma auris
Source: Gene Ontology annotations
Aspect: biological process
Evidence codes: IEA electronic annotation

Genes annotated directly (1):
- B9J08_003531: acts upstream of or within, IEA

GO term: response to nickel cation
Any process that results in a change in state or activity of a cell or an organism (in terms of movement, secretion, enzyme production, gene expression, etc.) as a result of a nickel cation stimulus.
Identifier: GO:0010045
Synonyms: response to nickel
Parent terms: is a response to metal ion
